GO term: protein serine/threonine kinase activator activity
Species: Arabidopsis thaliana
Database: Gene Ontology annotations
Description: Binds to and increases the activity of a protein serine/threonine kinase.
Identifier: GO:0043539
Synonyms: protein ser/thr kinase activator activity
Parent terms: is a protein kinase activator activity
Child terms with annotated genes: cyclin-dependent protein serine/threonine kinase activator activity (7)
Aspect: molecular function
Evidence codes: IBA biological aspect of ancestor; IEA electronic annotation; TAS traceable author statement

Genes annotated directly (1):
- CAK4 (CDK-activating kinase 4): enables, TAS PMID:16024551

Genes annotated directly: enables, IBA (9):
- AT2G03410 (Mo25 family protein)
- AT3G01015 (TPX2 (targeting protein for Xklp2) protein family)
- AT4G17270 (Mo25 family protein)
- AT5G07170 (Cell cycle regulated microtubule associated protein)
- AT5G15510 (TPX2 (targeting protein for Xklp2) protein family)
- AT5G37478 (TPX2 (targeting protein for Xklp2) protein family)
- AT5G44270 (TPX2 (targeting protein for Xklp2) protein family)
- AT5G47540 (Mo25 family protein)
- TPX2

Genes annotated directly: enables, IEA (7):
AT1G23700, AT1G70430, AT1G79640, AT4G10730, AT4G14480, AT4G24100, AT5G14720

Further genes annotated to more specific terms (7):
AT5G45190, CKS1, CKS2, CYCT1;1, CYCT1;2, CYCT1;3, CYCT1;4
